Ferroptosis suppressors, FerrDb: gene and evidence
Organism: Homo sapiens
Each line gives the evidence, then the gene.

Functionally, gain/loss-of-functional experiments illustrated that WTAP promoted the viability of bladder cancer cells and inhibited the erastin-induced ferroptosis [WTAP promotes NRF2, NRF2 inhibits Ferroptosis; validated; PMID 36719469] WTAP upregulated LCN2 by regulation of NUPR1 m6A modification, thereby suppressing ferroptosis to contribute to accelerate TNBC progression [WTAP promotes LCN2, LCN2 inhibits Ferroptosis; validated; PMID 37477758] -> WTAP
SMAD3 could inhibit the LPS-induced polarization of M1 phenotype and ferroptosis in macrophages by targeting GPX4 [SMAD3 promotes GPX4, GPX4 inhibits Ferroptosis; validated; PMID 37926174] -> SMAD3
In summary, the above observations confirm that circRNF10 silencing can induce ferroptosis in GSCs [circRNF10 promotes ZBTB48, ZBTB48 promotes IGF2BP3, IGF2BP3 promotes HSPB1, HSPB1 promotes (SLC7A11/GSH/GPX4), (SLC7A11/GSH/GPX4) inhibits Ferroptosis; validated; PMID 37723588] -> circRNF10
ZBTB48 is upregulated and confers ferroptosis resistance in glioma [ZBTB48 promotes IGF2BP3, IGF2BP3 promotes HSPB1, HSPB1 promotes (SLC7A11/GSH/GPX4), (SLC7A11/GSH/GPX4) inhibits Ferroptosis; validated; PMID 37723588] -> ZBTB48
Knockdown of HNRNPM inhibits the progression of glioma through inducing ferroptosis [HNRNPM promotes SMARCA4, SMARCA4 inhibits Ferroptosis; validated; PMID 38016815] -> HNRNPM
POLE2 overexpression inhibits ferroptosis in human gastric cancer cells through activating NRF2/GPX4 pathway, and inhibiting POLE2 may be a crucial strategy to treat gastric cancer [POLE2 promotes NRF2, NRF2 promotes GPX4, GPX4 inhibits Ferroptosis; validated; PMID 38070189] -> POLE2
Moreover, SLC39A14 knockdown also facilitated erastin-induced ferroptosis, leading to the suppression of mouse transplantation tumor growth [SLC39A14 promotes (cGMP/PKG), (cGMP/PKG) inhibits Ferroptosis; validated; PMID 37978473] -> SLC39A14
Additionally, ROS and MDA production assays indicated that knockdown of ETS1 led to significant ROS and MDA accumulation in BC cells treated with stA (Fig. 4M, 4N) [ETS1 promotes SLC7A11, SLC7A11 inhibits Ferroptosis; validated; PMID 37327642] ETS1 Inhibits Hyperoxia-Induced Ferroptosis in A549 Cells [ETS1 promotes (Nrf2/HO-1), (Nrf2/HO-1) inhibits Ferroptosis; validated; PMID 37490064] -> ETS1
miR‐16‐5p mimics the remarkably increased miR‐16‐5p and down‐regulated ACSL4 expression, while miR‐16‐5p knockdown greatly decreased miR‐16‐5p and up‐regulated ACSL4 expression (Figure 4h–j) [MIR16-1 inhibits ACSL4, ACSL4 promotes Ferroptosis; deduced; PMID 37315165] -> MIR16-1
miR‐16‐5p mimics the remarkably increased miR‐16‐5p and down‐regulated ACSL4 expression, while miR‐16‐5p knockdown greatly decreased miR‐16‐5p and up‐regulated ACSL4 expression (Figure 4h–j) [MIR16-2 inhibits ACSL4, ACSL4 promotes Ferroptosis; deduced; PMID 37315165] -> MIR16-2
Knockdown of SPI1 restored the inhibitory effect of TIMP1 overexpression on ferroptosis in CRC cells [SPI1 promotes TIMP1, TIMP1 inhibits Ferroptosis; validated; PMID 38032469] SPI1 promotes colon cancer cell viability by suppressing ferroptosis [SPI1 promotes GPX4, GPX4 inhibits Ferroptosis; validated; PMID 37517591] -> SPI1
Overexpression of TIMP1 significantly promoted the resistance to ferroptosis induced by RSL3 in CRC cells, which was partially restored by SPI1 [TIMP1 inhibits Ferroptosis; validated; PMID 38032469] TIMP1 represses sorafenib-triggered ferroptosis in colorectal cancer cells by activating the PI3K/Akt signaling pathway [TIMP1 promotes (PI3K/Ak), (PI3K/Ak) inhibits Ferroptosis; validated; PMID 36541209] -> TIMP1
Rab26 deletion aggravates macrophage ferroptosis [RAB26 promotes GPX4, GPX4 inhibits Ferroptosis; validated; PMID 38169213] -> RAB26
Downregulation of KCNMA1 induces ferroptosis in HEI-OC1 cells [KCNMA1 promotes GPX4, GPX4 inhibits Ferroptosis; validated; PMID 38056217] -> KCNMA1
Long Noncoding RNA LINC00578 Inhibits Ferroptosis in Pancreatic Cancer via Regulating SLC7A11 Ubiquitination [LINC00578 promotes SLC7A11, SLC7A11 inhibits Ferroptosis; validated; PMID 36846713] -> LINC00578
CTRP6 knockdown inhibits lung tumor growth and metastasis by inducing ferroptosis in vivo [C1QTNF6 inhibits SOCS2, SOCS2 inhibits GPX4, GPX4 inhibits Ferroptosis; validated; PMID 38084702] -> C1QTNF6
TRIM21 Ablation Sensitizes Tumor Cells to Ferroptosis In Vivo [TRIM21 promotes FSP1, FSP1 inhibits Ferroptosis; validated; PMID 37587773] -> TRIM21
UdRPCs Are More Susceptible to Ferroptosis upon JNK Inhibition [MAPK8 promotes FSP1, FSP1 inhibits Ferroptosis; validated; PMID 37681928] -> MAPK8
LncRNA CACNA1G-AS1 up-regulates FTH1 to inhibit ferroptosis and promote malignant phenotypes in ovarian cancer cells [CACNA1G-AS1 promotes IGF2BP1 , IGF2BP1 promotes FTH1, FTH1 inhibits Ferroptosis; validated; PMID 37304234] -> CACNA1G-AS1
Suppressing the expression of SCD1 and SCD5 genes could sensitize cells to ferroptosis indicating the protective role of endogenous MUFA against ferroptosis [SCD1 inhibits Ferroptosis; validated; PMID 37544230] -> SCD1
Suppressing the expression of SCD1 and SCD5 genes could sensitize cells to ferroptosis indicating the protective role of endogenous MUFA against ferroptosis [SCD5 inhibits Ferroptosis; validated; PMID 37544230] -> SCD5
As-IV promoted the transcription of Fto by upregulating Atf3, resulting in decreased m6 A levels of Acsl4, thus, improving neuronal injury in IS by inhibiting ferroptosis [ATF3 promotes FTO, FTO inhibits Acsl4, Acsl4 :+: Ferroptosis; validated; PMID 37300304] -> ATF3
CYP24A1 inhibits ferroptosis by lowering cytosolic Ca2+ influx [CYP24A1 inhibits Ferroptosis; validated; PMID 37414755] -> CYP24A1
These data show that the abundant presence of csi-miR-96-5p promotes ICC cell progression in vitro and in vivo by inhibiting ferroptosis [MIR96 inhibits PTEN, PTEN promotes Ferroptosis; validated; PMID 38124152] -> MIR96
Exosomal circBBS2 inhibits ferroptosis by targeting miR-494 to activate SLC7A11 signaling in ischemic stroke [circBBS2 inhibits miR-494, miR-494 inhibits SLC7A11, SLC7A11 inhibits Ferroptosis; validated; PMID 37603538] -> circBBS2
